Phenotype: abnormal heart rate
Species: Mus musculus
Database: Mouse Genome Informatics, Mammalian Phenotype annotations of single-gene genotypes
Description: greater than or fewer than average resting heart beats per minute, usually measured by the number of times the heart ventricles contract per unit of time, usually per minute
Identifier: MP:0001629
Parent terms: is a abnormal heartbeat
Child terms with annotated genes: increased heart rate (119); abnormal sinus arrhythmia (75); decreased heart rate (275)
Further genes annotated only to more specific terms: 414

Genes whose perturbation gives this phenotype (19):
- Adrb2 (adrenergic receptor, beta 2): Adrb2<tm1Bkk>/Adrb2<tm1Bkk> PMID:10358008
- Agtr1a (angiotensin II receptor, type 1a): Agtr1a<tm1Unc>/Agtr1a<tm1Unc> PMID:18497303
- Agtr2 (angiotensin II receptor, type 2): Agtr2<tm1Tin>/Y PMID:18497303; Agtr2<tm1Tin>/Agtr2<tm1Tin> PMID:18497303
- Aldh2 (aldehyde dehydrogenase 2, mitochondrial): Aldh2<tm1Dmro>/Aldh2<+> PMID:29677191
- Asph (aspartate-beta-hydroxylase): Asph<tm1Egk>/Asph<tm1Egk> PMID:17224479
- Avpr1a (arginine vasopressin receptor 1A): Avpr1a<tm1Gzt>/Avpr1a<tm1Gzt> PMID:16682631
- Cacna1d (calcium channel, voltage-dependent, L type, alpha 1D subunit): Cacna1d<tm1Jst>/Cacna1d<tm1Jst> PMID:26831068
- Cacna2d2 (calcium channel, voltage-dependent, alpha 2/delta subunit 2): Cacna2d2<tm1Svi>/Cacna2d2<tm1Svi> PMID:15331424
- Chrm2 (cholinergic receptor, muscarinic 2, cardiac): Chrm2<tm1Jwe>/Chrm2<tm1Jwe> PMID:10688600
- Chrm4 (cholinergic receptor, muscarinic 4): Chrm4<tm1Jwe>/Chrm4<tm1Jwe> PMID:10688600
- Ffar3 (free fatty acid receptor 3): Ffar3<tm1Gzt>/Ffar3<tm1Gzt> PMID:21518883
- Gja1 (gap junction protein, alpha 1): Gja1<tm4Gfi>/Gja1<tm4Gfi> PMID:21527737
- Hcn4 (hyperpolarization-activated, cyclic nucleotide-gated K+ 4): Hcn4<tm1.1Jsr>/Hcn4<tm1.1Jsr> PMID:14657344
- Kcnj5 (potassium inwardly-rectifying channel, subfamily J, member 5): Kcnj5<tm1Clph>/Kcnj5<tm1Clph> PMID:9459446
- Mecp2 (methyl CpG binding protein 2): Mecp2<tm1.1Bird>/Mecp2<+> PMID:28159985; Mecp2<tm2Bird>/Y PMID:28159985
- Myl7 (myosin, light polypeptide 7, regulatory): Myl7<tm1(cre)Krc>/Myl7<tm1(cre)Krc> PMID:14573518
- Nos1 (nitric oxide synthase 1, neuronal): Nos1<tm1Plh>/Nos1<+> PMID:15155789
- Scn5a (sodium channel, voltage-gated, type V, alpha): Scn5a<tm1Agrc>/Scn5a<+> PMID:11972032
- Slc4a7 (solute carrier family 4, sodium bicarbonate cotransporter, member 7): Slc4a7<Gt(40G1)Cmhd>/Slc4a7<Gt(40G1)Cmhd> PMID:21947296
